# Larsen syndrome

Organism: Rattus norvegicus
Source: Alliance of Genome Resources disease annotations
Evidence codes: IEA electronic annotation

A syndrome that is characterized by autosomal dominant inheritance of large-joint dislocations and characteristic craniofacial abnormalities.

Associated genes (1):
- Flnb (filamin B): implicated via orthology, IEA based on FLNB (Hsa)

Identifier: DOID:14764
Synonyms: dominant Larsen syndrome; Larsen syndrome, autosomal dominant; Larsen syndrome, dominant type; LRS
Parent terms: is a autosomal dominant disease; is a cleft palate; is a Joint Dislocations; is a Larsen Syndromes; is a Tooth Abnormalities; is a cleft lip
